Organism: Homo sapiens
Source: Harmonizome dataset DisGeNET Gene-Disease Associations
Set type: disease
Association: gene-disease associations curated from genetic association studies
Measurement: genetic association by data aggregation from genome-wide association and other genetic association studies

Genes (7):
- AMH (anti-Mullerian hormone)
- ATN1 (atrophin 1)
- CSF1 (colony stimulating factor 1)
- CXCL12 (C-X-C motif chemokine ligand 12)
- CXCR4 (C-X-C motif chemokine receptor 4)
- LIF (LIF interleukin 6 family cytokine)
- PROM1 (prominin 1)

Set: Asherman Syndrome
Link: https://www.disgenet.org/browser/0/1/0/C0156372
